Organism: Arabidopsis thaliana
Source: Gene Ontology annotations
Aspect: biological process
Evidence codes: IBA biological aspect of ancestor; IEA electronic annotation

Genes annotated directly (2):
- SETH5 (transducin family protein / WD-40 repeat family protein): involved in, IBA
- VPS41 (vacuolar protein sorting 41): involved in, IEA; IBA

GO term: endosomal vesicle fusion
The homotypic fusion of endocytic vesicles to form or add to an early endosome.
Identifier: GO:0034058
Synonyms: endosome vesicle fusion
Parent terms: is a vesicle fusion
